Organism: Homo sapiens
Source: miEAA, miRTarBase mature

microRNAs (15):
hsa-miR-1913, hsa-miR-193a-3p, hsa-miR-193b-3p, hsa-miR-3148, hsa-miR-324-3p, hsa-miR-337-5p, hsa-miR-339-3p, hsa-miR-4632-3p, hsa-miR-4663, hsa-miR-651-3p, hsa-miR-6752-3p, hsa-miR-6757-3p, hsa-miR-6801-3p, hsa-miR-6810-3p, hsa-miR-744-5p

microRNA set: MEX3D
